Disease: IMMUNE SUPPRESSION
Species: Homo sapiens
Database: DisGeNET, all sources
UMLS: C1840264
Class: Disease or Syndrome

Score 0.1 to 0.3 (3):
- IL10 (interleukin 10)
- STAT3 (signal transducer and activator of transcription 3)
- CD274 (CD274 molecule)

Score below 0.1, mostly text-mined (219):
IDO1, FOXP3, IL6, PTGS2, TNF, IFNG, PIK3CG, VEGFA, ARG1, BRAF, CTLA4, HMGB1, IL2RA, ISG20, HAVCR2, CD28, IL2, ITGAM, LGALS9, PIK3CA, PIK3CB, PIK3CD, STAT1, TDO2, TNFRSF1B,
AHR, ARG2, CD14, CD80, CD33, CD40LG, CSF2, DMD, DUSP1, HLA-G, IL4, CXCL8, LGALS1, PDCD1, SERPINA1, PTEN, CXCL12, TGFB1, TLR2, TLR3, TLR4, TP53, CXCR4, SOCS1, TNFRSF6B,
SOCS3, CD163, ERVW-1, TLR9, IL27, MIR146A, SERPINA3, AAVS1, ACP1, ACTG1, ACTG2, ADA, ADAR, ADRB2, ALB, AREG, ARNT, ARR3, AXL, BCL2, BDNF, BSG, CANX, CASR, CD1D,
CD34, CD38, CDK9, CD52, CFTR, CTNNB1, CXADR, EGFR, EGR2, EIF4E, ENPEP, EYA3, FAP, FCGR3A, FCGR3B, FOXO3, MLANA, CBLIF, CXCL1, GSK3B, HAS2, HIF1A, HLA-C, HMOX1, HOXD13,
TNC, ICAM1, IFNB1, IL7, IL15, IL15RA, IRF2, IRF3, JAK2, KLRB1, KRAS, LAG3, STMN1, LGALS3, SMAD2, SMAD3, MMP14, MRC1, MST1, MT-CO2, MYC, MYD88, NFIL3, NT5E, OLR1,
PC, PRKAR1A, PRKCI, PRKCQ, MAPK3, PROS1, PTPN6, PLAAT4, S100A9, SHC1, SPG7, SPINT1, ST14, STAT5A, STAT5B, HNF1B, TFPI, TGFB2, TGIF1, THBD, TRAF6, TST, TYR, NR0B2, TNFSF9,
SIGLEC5, NRP2, CD84, EBAG9, IL32, STK17B, ADIPOQ, FHL5, NR1I3, ABCB6, TRIM13, GPNMB, MERTK, CXCL13, PDPN, KLF1, CTCF, CD226, FGL2, COPS5, LILRB4, RIPK3, HHLA2, ACOT7, NT5C2,
MPRIP, RIGI, PCOLCE2, B3GAT1, IL37, VENTX, SETD2, TBK1, ICOS, TBX21, IL22, TLR7, TNFRSF12A, IL17D, MYDGF, PRX, ROBO3, PDCD1LG2, CD276, BCL2L12, TSLP, IL33, ISX, MUC16, NLRP3,
RBM33, ACTBL2, ASPG, IL31, RTL1, LINC01194, MIR125A, MIR148A, MIR15A, MIR16-1, MIR214, POTEKP, POTEM, CXADRP1, SIGLEC14, CD24, MICA, MTCO2P12, LINC02605
